Organism: Homo sapiens
Source: Harmonizome dataset Roadmap Epigenomics Histone Modification Site Profiles
Set type: histone modification site profile
Association: gene-histone modification site profile associations by modification of histone near gene in cell or tissue
Measurement: histone DNA-binding by ChIP-seq

Genes (2167):
EEF1A2, HOXD8, CIB4, COG8, AQP11, IQCC, C18orf63, IGSF8, CRKL, BATF3, OPN3, OR11L1, CDKN1A, P2RX5, EPB41L4A, CYB5R5, LINC00526, CAND2, CACNG8, COL25A1, PGLS, CEBPZ, LOC100499194, COQ4, MIR4708,
EDC3, KIF21A, FHIT, CEP72, SHFL, INMT, FAM3D, EXOSC1, OR2L13, LRRC1, DNAH11, EPB41, DHX8, CLGN, MYO7B, MKI67, PGGHG, CMTM2, FIGNL1, MIR718, NIT2, FAM53A, ARMC10, NDUFAF3, CACNB2,
MASP1, ANXA7, GALR1, MSH2, KLHL8, ANO4, NPHS1, MPPE1, DAO, ITIH4, CKMT2, LDLRAD2, LOC100507194, LOC100133315, CYP1A1, FAM174A, HRH2, ORAI3, GSTTP2, NHLRC1, H3C6, CELF6, B4GALT4, CDH8, ATP2A1,
COMMD10, DOK5, MED20, PANK1, C10orf90, DRC9, KRTCAP3, MIR2277, FLJ33581, CFAP69, CEP41, AKIP1, MOXD1, BZW1, HMGA1, FMN1, ASNS, ITGA8, EYA2, CD302, NECAB1, CSPG4, DAZL, CCT6A2P, JAM2,
MFSD2A, FAM241B, LAMB3, DKFZP434J0226, ERICH6, LMBR1L, KLHL32, OPLAH, PLAAT5, GIPC1, DENND6A, MIR1258, NPY2R, CCDC88B, KCTD13, LORICRIN, ANKRD6, NOX5, AKAIN1, NLRP14, ALOX12, PCSK9, KCND2, ANKRD37, ANKRD18B,
MIR371A, NT5DC3, NME3, KIAA1217, PER2, ATF5, IL15, NIT1, NRG1, P2RX5-TAX1BP3, CFLAR, CACNG4, PAX1, MDS2, BCAT1, MACROD1, BRD9, C1QTNF2, GPR155, NIP7, FRMD4A, OGFRL1, MYBPC2, LRRN2, LOC100129027,
FBXL5, CDK5RAP2, MCM4, C9orf40, ESRP1, DNAAF9, IPO9, CAMK4, FABP1, EFNA5, KCNN2, FLJ36777, CABP2, EPHX4, CXCL2, NCR1, UQCC6, BTN1A1, EXT1, MIR1260A, LOC100288748, DKK1, AK8, CARS2, KIAA1328,
NPL, CHPT1, GPRC5A, DGCR2, DHX34, DLL3, HMGCLL1, ELMO2, NR4A3, LINC00469, MIR623, DCAF12L1, CCND2, ENTREP2, NMBR, MGLL, COQ10B, LOC440600, ERAL1, MIR4646, FBH1, MIR1301, MARK3, ECI2, EIF5A,
MAGI2, CREG2, B3GLCT, MRGPRX1, LRRC52, C2CD2, DHX35, KLHL22, SLC60A1, CCL22, B4GALNT3, GLS2, MIR373, MEIOC, CYP24A1, ENPP5, INTS1, IDH1, LINC01588, MTRFR, OSER1, FBXO10, CROT, GBX2, DBX2,
PAG1, IFIH1, AKTIP, KCNV1, ARPIN-AP3S2, PCNX2, CLEC4C, AVPR1B, ECSIT, ME1, NEFL, KCNF1, HOXD12, ATAD2B, PIP4K2A, DCLK2, EIF3L, MDN1, FRZB, LOC284009, CHMP3, HOMER2, MOSMO, CACNA2D2, FBXW4,
PALMD, CPSF2, COX8A, OR51G2, LRRC8C, HIGD1A, HMX1, ACSL1, PECAM1, SPMIP4, SHTN1, APBA1, FBXO7, LIN28A, AIG1, NEIL2, LIMCH1, LINC00518, CRYAB, PABPC4L, AJAP1, LCN10, IKBKB, GRIA4, EFCAB10,
ATP5MC2, LAP3, MEF2A, DES, MRPL18, PAK5, SPMIP5, EPHA1, CA3, GMPR2, GAL3ST2, AAAS, LINC00475, LRRC23, DHX40, PDK1, FAU, INPP4B, GTPBP4, MOB3A, H2AC17, COL24A1, LOC374443, ATXN8OS, ADAMTS12,
HLTF, CRHR2, CABP1, GAREM1, PIGH, CENPS-CORT, GAPDH, MECOM, IK, LOC100288842, LINC00265, GPR135, GOLGA8B, FAM151A, ANAPC16, FRG1, IRAK1, ATOH1, PDE3A, JADE2, JAZF1-AS1, NAP1L5, FECH, LDLRAD3, CEACAM19,
PARD3B, CCDC124, LOX, NEBL, HMCES, BMP8A, LUZP2, ACTL7A, DPP6, ATF1, NTRK3, FAM111B, LOC285692, INPP1, MARCHF10, CCL28, ESRRG, ACAT1, MMS19, MIOS, KNOP1, ESCO1, MTHFD2, KCNS3, CFAP45,
LPAR5, MS4A6A, GOSR1, CEACAM1, CHRNA7, PAQR9, IFFO2, FOXO3, KCNA3, CFAP100, HGC6.3, EI24, ESM1, CELSR1, LOC100130691, LINC00696, MFSD6, COL4A3, HJURP, KCTD19, PI4KB, MYL6, APOBEC3B, DAW1, CXCL5,
NHLRC2, GDAP1L1, BRD4, NKAIN2, ARHGEF7, GAB1, LIN7A, KHDRBS2, GGACT, CILP, CHST6, CHAF1A, HLF, AK2, FRG1BP, LARS2, GJC2, BIN2, ADM5, GTF2H5, KCTD12, DNAAF2, ADCY2, MTX1, DSC3,
NXPE3, MYCBP2, CFTR, CYP2S1, BCAS4, FTCDNL1, GPR39, GREM1, LOC100131655, CRLF3, MIR372, MIR324, HTR2C, LINC00482, EIF4G3, GOT1, CHST3, LEKR1, INMT-MINDY4, FZD1, NLRX1, CHAC1, DYDC2, HAL, FBXL18,
ABCC8, HAPLN1, DSC2, MIXL1, PARL, CEMP1, LYAR, MVB12A, MRGPRF, ARL11, HLA-L, PCCA, CASP8AP2, CYTH3, IKZF5, FSTL4, IGF2, H3C8, OR2B11, PCDHAC2, ANKRD13C-DT, CR2, CPT1B, MAP3K21, CCDC186,
CKAP2L, NEDD8-MDP1, PIK3AP1, EMILIN2, NOL6, ATXN10, ISOC1, FAM181B, ATG9A, GLUD1, DAPK1, MIR3665, CCNL1, IL4R, MYO5A, C17orf75, KCNJ5, NDC80, MTFR1, LRRC41, DSCR9, NDUFA6, CHST9, GADD45GIP1, GREB1L,
CFAP92, CRACR2A, NUS1, GPR6, MFAP3L, CAPN14, ASB13, COX6C, FAM151B, E2F6, BLVRB, BCL3, HPS3, ISX, HYKK, LSAMP, CHMP6, C2CD4C, ANO10, APOBEC3H, KMT2A, IFIT5, MIR4717, DHRS4L1, KCTD2,
MESTIT1, DAPK2, PRDM10-DT, CMTM7, HOXA4, LOC284023, CAV3, ACOT4, MCF2L2, OSBPL6, BEND3, NDUFC2, MCHR2, MIR1469, ATP8B2, CACNA1A, ASPRV1, ISM2, OPCML, MIR4707, CXCL6, CCDC122, HNRNPUL1, NLRP12, LMBRD1,
HNRNPH3, NRCAM, MIR4515, GXYLT2, HS6ST3, SACK1F, FAM120A, MCIDAS, CHCHD7, NSA2, FGF23, KIF2A, CERKL, MIR34B, FXN, NGF, KLF2, SLX9, ADM, HCG25, GAS1, DENND2C, FARP1, FOXC2, GPAT3,
BCKDK, ASL, NPAS1, MAB21L3, CYP19A1, POGLUT3, IL17C, CNTROB, GCA, LOC392232, NTMT2, NUFIP1, ESD, ADAMTS9-AS2, CRELD1, CHRNA1, NDUFB2, ANKRD16, NALF1, HCN1, KCNE3, ERICH6B, HAUS6, CYP27A1, ARPIN,
EEF1G, ABHD17C, GABRE, MAGOH, FABP5, TMEM266, MIR100HG, CUL2, CHST10, NOVA2, CTC1, ANXA4, MEGF10, LRRC8B, C10orf88, LEFTY1, NIN, IPO8, CSNK1G2, EGOT, CHGA, MIR4277, MIR4730, LOC100192426, CKAP4,
MIR1208, IFT27, CDCP2, CMYA5, KRTAP3-1, LINC00163, DDX25, ANKRD18DP, PDE1B, DRD1, MIR1185-2, MOGAT3, DENND10, MIR3178, MIR2682, GPR27, NKX6-1, LRFN2, LAMTOR2, GARIN1A, MAD2L1, HSPA2, C10orf53, LOC100506368, ELP1,
PEX11B, PDE6D, SHLD2, MCC, MYBL2, SIRAL1, BRAP, PHLPP1, MEX3B, CHST8, BRCA1, NAT16, BCLAF1, C3orf52, NRG3, LRAT, LOC399815, LINC01600, APOBEC3C, KRTAP10-1, BCAN, PEX39, MIR4676, NDUFS3, AFF2,
MSRA, AP3B2, LINC00319, LOC113230, GPR150, CHLSN, GARS1, CTNNAL1, OS9, NTPCR, ALOX5AP, BTBD1, PHAX, LOC643201, CST5, LOC100268168, PJVK, CRELD2, TAFA5, MDGA2, INSR, ADAM22, AGMAT, KCNMB4, MYBPHL,
DYRK1B, GNAL, LOC100505549, ARSJ, FGFBP2, BMAL1, BANF1, MIR1827, MIR769, BTBD19, MDFIC, TLNRD1, MAPK3, MYEOV, CNTLN, A1BG-AS1, PHYHIPL, HMGA2, BEAN1, YWHAH-AS1, JAK2, CD177, LY75-CD302, KLK8, ATP5F1B,
ATXN7L1, IL1RAP, GPATCH4, PDE3B, MORN3, GUCY1A2, MOAP1, DPY19L4, IFITM2, ECI1, HERC5, MYO18B, PLPPR4, CST4, PEBP1, HIPK2, KRT23, HMGXB3, CHST15, GABRB2, DPP4, DALRD3, DHRSX, LAMA2, ATF6B,
DUSP9, DTD1, CSGALNACT1, JCAD, CARINH, CASP9, H2AC20, FAS, CDHR1, LOC100505835, BARD1, LOC100505715, NPR1, KIAA0319, NALCN, ITGA4, NHSL3, KHNYN, PALB2, ANKRD24, FBXO32, HSF2BP, LINC00309, C9orf43, NBEA,
DHRS7C, GRB14, PDIA6, CD47, ASGR2, KIRREL2, CIAO2A, NUP50, CNNM4, LTBR, NLRP3, LHFPL3, ENPEP, MYDGF, RIPOR2, CXCL1, TEKTL1, IMMT, CLDN4, SAMTOR, ACVR1C, CENPS, PAQR5, DTX1, NAAA,
NIF3L1, GLDC, LIPT1, EVI5L, OXGR1, NXPH1, C16orf89, FOXI2, DCLRE1B, ANO5, BMS1, ABLIM3, DOCK2, KRCC1, ALDH5A1, CRTC3, CDS1, GPR158, METTL4, BSN, LOC648987, MIR760, COLCA1, FZD7, MIR4746,
FANCE, DUSP6, LRTOMT, NFX1, MIR598, MIR371B, FKBP9, HHIP, ADAM23, HIGD2A, CES1, ATRN, DLGAP1, HTR3A, ADGRE5, FXYD5, EOGT, COL4A4, PLAAT1, DIPK1A, MIR4779, HYPK, NGRN, KCNIP4, GCK,
ERCC1, COL8A1, CCR10, LUZP1, LINC02694, CDKN2C, DLEU2, LINC00574, MAU2, FAM110C, NUDC, PCDH17, AK7, LRRC4C, GINS2, ALDH3A2, LMLN, ATL1, ANKRD31, CADM4, FRAT1, PARVA, CADPS2, HSPB7, MEGF9,
ACTC1, NSUN2, BRSK2, NXF1, ELOVL3, OTULIN, DEDD2, EZH1, PHOSPHO1, BFAR, FIS1, ATL3, GON7, BCL2L11, F2, ENO4, ARMC3, ANKRD42, CCDC3, LINC02872, AP3M2, MTMR14, MIR2116, MTNR1B, ACER3,
NEUROG2, LOC100507564, ALDH1L1, LY6E-DT, EPHA3, ATP9A, GLRX, HAUS5, C3orf70, LACC1, METTL16, CFAP36, EPHA5, MST1R, GPR161, ATPAF1, ACTA2, C1QTNF12, GHSR, BTN2A1, CIART, FAM149A, NR2F6, IFT38, HCLS1,
ABI3, GPD1L, MFSD1, ACTN2, ELF5, GPRC5C, DSTNP2, GCH1, AQP6, CLTA, KLK5, PHTF2, BMP8B, NUDT21, FYCO1, ELK3, ITFG1, PAX9, HERC1, FAM47E-STBD1, CD320, PHF10, CMTR2, CXCL3, MTMR7,
ERICH3, LRP11, KIF9, EFCAB6, HCK, FIG4, ARHGAP22, PEX5L, LOC100130238, GJA3, ADAMTS14, CALB1, BTC, EFHC1, CCT6B, EPRS1, CRH, MYH10, KNCN, CNOT6, NOG, LRRC57, DYRK2, C11orf68, LOC100128714,
GORASP1, HMOX1, AAR2, MIR4715, ERLIN1, MSRB3, C12orf56, BHLHE41, GADL1, NEURL4, BRCA2, LCP1, CLSTN1, MAP4K5, ACADSB, MIR3615, HECTD4, ALDH1B1, MINAR1, MVK, CFAP91, GLB1, BSDC1, BNIPL, FUCA2,
NF1, CITED4, ABCC4, CDKL2, MFSD2B, KCNJ3, MARK1, GJA5, FAM161B, CDC27, ABHD1, MIR1306, AK5, NPY5R, INKA2, PRECSIT, MIR4780, CFAP263, LINC01618, FIBCD1, HUNK, ABCC10, MYL11, MAPK10, CHD5,
NEDD8, ASB16, LOC728730, CCDC136, LYSMD2, KIF13B, DRD5, COL15A1, ARHGAP26, BASP1, MTERF3, ABCC5, NWD2, MIR184, DAP3, ARHGEF25, AMPH, MIR425, ACBD5, CCDC97, DISC1, FAM135B, CALR3, HILPDA, CACHD1,
HEXIM2, NTNG1, ADAMTS19, MIR138-1, FAM78B, FRMD3, DCLK1, IBTK, ACER2, DTNBP1, FOXG1, PLPPR1, FZD4, ERGIC1, OLMALINC, ITGA11, GNA13, DDX49, FAM216A, HES4, NANP, CHL1, DNAJC11, CALHM4, MIR9-1,
GRB10, AGBL5, NLGN2, BEND5, DACT3, ADAMTS18, FKBP11, MTHFSD, FAM81A, MEF2B, AGBL2, DLEU7, CITED1, KRT36, INTS15, CHRDL2, ALDH1A2, HENMT1, LRRC56, NEURL1B, CASC3, CMPK1, BMP6, HS3ST4, CAPN8,
MRPL37, ACAA2, CAP1, DYNC1I1, MYCL, ARHGAP17, C11ORF48, ID2, DCHS2, MARCHF3, STUM, LINC00299, EID3, NRXN1, CNOT4, PDCL3, JPH1, DIS3L2, CLEC11A, ASPHD1, CCDC25, INTS3, GATA2, G0S2, GMDS,
DAPL1, COQ9, LINC02716, CHSY3, CYSTM1, NT5C1A, HLX, HTR5A, EPHX2, ACP6, FAM43A, KRTAP17-1, CAV2, MIR499B, ADO, PEBP4, BOP1, FLJ36000, NMNAT2, BAG1, AKAP12, CRYL1, EXO5, ADGRB1, MAIP1,
CERS5, FGF2, PHF5A, GAD2, ZNF875, GABARAPL1, CRMP1, DNTTIP1, GASK1A, CRTAP, LINS1, CSNK1G2-AS1, FRAT2, HAUS4, IGLON5, MBD5, CDK13, ID3, LYSMD1, MIR3936, ALOX15, MLYCD, NMT2, DRC3, C16orf46,
KCTD18, ADIG, MYO3B, ASTN1, GZF1, COPE, DRP2, PDZD8, FAM180A, DTNB, NT5C, CA9, BOLA3-DT, EIF5A2, LOC375196, IL16, KLHDC7B, GRK5, ADIPOQ, MIR3687-1, IGFBP1, DDB2, LGR5, AKT1, BYSL,
ARHGEF28, CDA, MIR3131, LINC00173, ALPL, DDX50, PGS1, MACROH2A2, LIMD2, HYDIN, OLFML2B, CUEDC1, TIMCC, C15orf61, PAFAH2, ARRDC1, PDGFRL, MT1G, ASPHD2, GOLGA7, PARM1, CFAP20, HTT-AS, ELOVL7, LY6E,
INTS5, ARMS2, CPSF3, ENO3, MBNL1, CALCOCO2, DNM3, GDF7, CAPRIN2, FBXO6, ALKAL2, IL12A, ODAD2, IRX5, CRHBP, GPR137B, BTN2A2, CDYL2, APCDD1, APBB2, PCOLCE2, KLF4, PC, MIR2110, PDP1,
DCAF17, AGBL4, ITGB8, MRPL49, PVALEF, DHX30, CREB3L3, MARCHF1, CDH23, MIR183, MYLK2, PDIA5, FAM91A1, HSBP1, MIR3651, LXN, DERL2, ARTN, ERCC6, NCOA2, CPQ, ENOX1, DNAJB11, CLIP4, CLIP1,
LOC100129620, NT5M, ERGIC3, G3BP1, CHGB, NDUFAF7, NMNAT3, MEIS3, LETMD1, DNM3OS, CES2, CIDEC, AFG3L2, BLOC1S2, FAM124A, ACTR5, CTXN2, MGAT2, FBXO21, PDCD2, MEPCE, MIR4434, MATN3, DDAH1, NSD1,
PEG10, DEPTOR, ABHD6, GJC3, HEXB, RAB5IF, MYBBP1A, NSMCE1, NT5C2, CHST13, NINL, IDE, ETNPPL, B9D2, IDNK, A2ML1, GJB2, CIMAP1D, MYH11, CCNDBP1, BBS5, EN1, ABRACL, NR1D1, CBR3,
KCNH1, CARMIL1, KDR, KLHL26, CENPM, C3orf80, CCDC43, PSME3IP1, FNDC9, CEP112, PER1, CWH43, NUDT19, DNAAF4-CCPG1, OXNAD1, MIR4651, EGFLAM, MOGAT1, C8orf33, ARFGEF3, CS, MAB21L2, COG3, DNER, DIP2A,
ESR2, GPN2, ITGB1BP1, LINC00324, FZD10, LINC00471, ATP1A2, KCNAB3, BNC2, ATOSB, MOCS1, LRRC8E, HOXA9, EPHX3, FBLN7, MIR4762, HSPA4L, MUM1, C1orf174, ERO1B, CHCHD6, ATP6V0A2, FAM184B, ACTA1, ACACA,
KBTBD6, BOLL, BRD1, ENTPD7, MYO3A, NOL4, HDAC9, PAH, FZD3, CIMIP6, PGD, KCNB2, DNAJA2, NPAS2, MIR1249, FAM24B, MACROH2A1, CEBPG, DAAM2, GPR83, DDX19B, GON4L, OGFOD1, ANKRD12, EEF1AKMT2,
GNS, CHST12, CPNE1, HIVEP3, FBXO31, ITGB3, ITPR1, DHTKD1, MFAP1, MMP24, HAS2, EDNRB, ATP6V1C2, PIK3R2, GLB1L2, DENND11, PDE4B, CCNA1, COL27A1, BSN-DT, MIR191, MYO1H, CDH16, EIF3I, NKAIN1,
OTOP1, MTHFS, NPNT, EIF2B3, DCBLD1, C7orf57, FAAH, CPNE5, MPC1, LOC400940, APH1A, NKAIN3, MIR1272, SLC67A2, EIF2AK4, DIRAS1, CLDN23, CD4, OLFML1, OCIAD2, GFPT1, LRWD1, H1-10, GPX5, MTARC2,
CYP2W1, PDE8B, PDSS1, GOLGA1, CLDN6, FNBP1, ADAP2, ASMT, LOC728743, NUP210L, OSBPL3, C1QL1, FKBP15, CPD, HINFP, COMMD9, ERCC4, HACD1, GATM, COL1A2, ERN1, ATP9B, MIR4429, DPM3, AMOTL1,
KIAA1549, ANGPTL7, MYO10, MLST8, INSIG1, HTR7, CHMP5, HMGCS2, ATRNL1, CIB2, MAP3K5, MRPL20, CCDC134, MIR770, BICD1, BTBD9, EVA1B, CRPPA, ACAD10, FAM24B-CUZD1, CYP2R1, HTR1B, MIR614, DIRAS3, CDK18,
GAS2L1, KCNG3, PDXK, MIR4756, PCNA-AS1, FAIM, MCTP1, CCN3, BACE2, ADAMTSL3, RAMAC, MAPRE3, GALNT4, PCSK1, ARHGEF37, IDH3B, CECR3, AP2B1, MTFMT, CACFD1, NAA30, CPZ, ACOT7, FAXC, ETV3,
APOB, DCTN5, LYPD6, PHB1, MBOAT1, MME, TENT5A, P4HA3, CEP85L, PDK4, CBX7, GMFB, ASRGL1, PLPPR5, ARHGEF38, DMAP1, CNTNAP2, EML5, NQO2, MIR337, RNF32-DT, GPR160, HACD4, BOLA1, KARS1,
CARTPT, LOC100128682, ADARB2-AS1, FBXL21P, IFI6, FHIP1A, MRPS7, CNTN1, GNG12, IGF2BP1, MSX2P1, EIF2AK1, L1TD1, ADAMTS16, ACTL10, ACP1, ELOVL2, CCDC93, LGALSL, DMRT3, C1orf21, DRAM1, AP2A2, MTMR9, LOC100132891,
ELL2, PEX5, IQCE, PHC3, NPM2, CCNE2, CCNYL1, CSNK2A2, ABHD4, AK9, MBOAT2, ANKRD27, ALDOA, FLJ30679, EREG, IGFL2, KYAT3, MIR196A1, H2BC21, NEXMIF, DHDDS, FUCA1, DCTD, NIM1K, CRYGC,
HCFC2, NUP210, AKR7A3, NDUFC2-KCTD14, LRIT1, COQ8A, KL, CCDC62, ADPRH, EXT2, KRT80, MAPRE2, NETO2, FRMD4B, CACNB1, CLVS1, OSMR, ME3, CLK1, DGCR6L, MARCHF11, HMCN1, ARPP19, LETM2, BACC1,
PAK1, FGF5, ALDH1L2, CNTN4, ABLIM1, PDGFD, DYNC1H1, NLK, ADCY1, PFDN2, KIF3B, MAMLD1, MIR301B, ABCA1, DPY19L3, GANAB, HEBP2, OTP, DAGLB, GALM, TMEM131L, LDB1, KCTD7, KCNA1, ADRB1,
GEMIN5, IRAK3, LRRK1, BLVRA, POU2AF3, RETREG1, NUDT17, CA4, CCND3, CBLN4, MAP4K2, MIR4274, CLTCL1, JPT1, GRK3, HIVEP2, CNNM2, COL21A1, DOC2GP, IKZF4, CADM3, CTNND2, MIR34C, GLI3, COPS7A,
GNG3, NBPF3, CA11, MIR3165, CLCN2, GPR139, FLT1, ABHD5, AP1S3, CZIB, NPTXR, ABITRAM, ACTG2, ARHGEF10L, NOP2, MTAP, ADAMTS3, PPP3CA-DT, PCDH1, NDUFV1, CACNG1, MIR3618, FBXL6, MSL1, LIPT2,
CYP2U1, LINC01558, LINC01599, NDFIP1, MACROD2, NPTX2, DIAPH3, PENK, GNGT2, MEOX2, GNRHR2, CD300C, DYDC1, CACTIN-AS1, LINC00588, FBL, FBXL4, MIR34A, GTF2F1, DPY19L2P2, ABHD17B, KPNB1, C2CD4B, BCL7B, CH25H,
KCNQ5, DCAF12, KCNB1, AIFM3, HABP4, GCM2, IRS4, DYRK3, DCK, C5orf47, TEX55, MTA3, GNPNAT1, CACNA1E, MAPK1IP1L, ATL2, FBXO17, ABO, CENPV, IRX3, CENPO, LRRC71, CFAP52, LOC200726, CLDN1,
GALNT13, MAP4K1, PID1, LDLRAP1, MIR4687, ABCB8, LOC286189, IL1RAPL2, PIGP, CHCHD4, LOC646999, PDZRN4, AP4B1, EFCAB14, GPX1, PARP14, CALCA, GEMIN7, MIA, ARHGAP10, GABRA2, NDUFV3, FBXO46, DCHS1, CLXN,
CFAP58, ETNK2, KCNQ3, FRRS1L, KCNK12, CDADC1, FAM78A, EMC4, PBX4, IL27RA, B3GALT5, NRGN, MIR3529, KIAA0513, HSD52, ADRB2, COPZ2, GIPC2, PIF1, ERICH5, LENEP, F5, N4BP2L1, ARHGEF18, ABT1,
KRTAP9-1, NNMT, MIS18BP1, CDC25C, FGF10, CHUK, DOLPP1, MIR3616, CCDC167, CT62, CLN5, LOC100506178, ARHGAP12, FAM168A, PAM16, FUT9, CHRNA5, ATOX1, GFM2, IFNLR1, CYP2J2, MREG, LOC100288974, BABAM2, FAXDC2,
CST11, CCDC13, ACOT12, ADGRD1, APTX, MAF, MIR4489, VPS35L, CLIC6, HAUS2, B3GNT2, LYN, LOC440461, EPSTI1, LOC100507156, FAM217B, LPAR1, GPN3, LOC283299, BCL9, HSDL1, ITIH5, DRICH1, KIF23, IL24,
LMNTD2, COMMD7, CCDC171, COA5, KRI1, MIR9-1HG, GPALPP1, FJX1, FBXO47, JUP, GLRB, KIAA1755, CHERP, GPR37L1, GINS4, KCNE5, IGFL3, NAIF1, CACTIN, CCNE1, POPDC1, CGAS, P2RX7, ILDR1, MUSTN1,
MTERF4, DENND1B, MAPK13, LAMA3, MIR1-1, AOC3, EGLN3, MIR202, MIR4695, ANK1, HOXC13, LGI2, COPG1, MIR199A1, ELOVL4, BOLA3, GPR21, MRFAP1L1, EPHA10, DYM, MC2R, DBNDD1, CNR2, MED11, GAS2L3,
KANK1, RIOX1, GRAMD1B, DPYSL3, ADGB, BMAL2, AMDHD1, FAM234B, GAS2L2, MBLAC2, FGF20, DDX20, MBD4, FOXA1, FBLL1, GSR, ERCC3, C9orf85, EMBP1, EXOC2, GHR, LINC00612, HS3ST2, NKPD1, HDHD2,
CDCA7, PIGM, BMP3, IL10RA, LRRN4CL, NPTN, FAM120B, MYBL1, DIRAS2, ETV7, PIANP, NCKIPSD, KIF6, LRP2, NKX2-2, NID1, NBR2, MTIF3, METTL26, ARMH4, LYRM7, ICAM5, ADRA2A, BICC1, CD109,
IQGAP2, CWF19L1, BAALC-AS2, COX5B, CD300A, HES5, NAA40, DNAAF3, KREMEN1, NABP1, DUSP18, FAT4, LINC00479, C11orf91, NEMF, ART3, CPEB1, DRC7, IGSF11, KSR2, MAP7D2, FNDC1, FBXL13, B3GNT3, ADRA1A,
GALNTL6, ACVR1, MDM4, LOC100506895, MIR4304, LIPA, LRIG1, DRAP1, AGPS, ANKZF1, LOC644554, IFT172, AKR1E2, MGARP, AKAP8L, ENPP4, LOC100506585, LOC100130357, LPIN1, TEX44, GAN, LY6K, CACNA2D1, NTN1, GRIA3,
PAIP2, DCAF6, CDC14B, LHFPL4, LINC03042, NRROS, EEPD1, MIR31, C14orf132, GBX1, CDK5RAP1, MET, MAB21L4, KCNQ1DN, ACCS, MAP1LC3B2, C6orf141, FAAP100, LOC100131347, NDUFA2, GRM6, MAP3K8, HIP1R, PABPC1L, ADAMTS20,
KLHL18, TOP6BL, C1orf56, ADCY8, PHLDA1, NADK2, RACK1, FAM201A, ALOX15B, CNMD, FAM120A2P, CPOX, ISY1-RAB43, DDIT4L, DIP2C, AMIGO3, DENND10P1, PDLIM1, ADAMTS15, JAK3, NRG2, GPN1, OR52W1, DESI1, CBR4,
CFAP90, DARS1, ARPC2, MRPL41, HOATZ, NDUFAF1, DIS3L, KIAA1958, NFKBID, HEATR1, EGFL6, MKS1, LIMA1, PCP4L1, P4HTM, CCDC185, LOC285626, GLRX3, KCP, KLK10, CDCA8, DMC1, MAP4K3, GID8, HOGA1,
ATP6V0C, C19orf44, BHMT, CPNE3, NFS1, FOXJ3, ASH2L, CFLAR-AS1, KRTAP12-3, LVRN, MAPK4, MAPKBP1, PDCD7, PERP, CLCF1, FLYWCH2, ANKRD29, ANKRD44, MIR549A, CDKN3, NELFA, CACUL1, MMACHC, FBXW9, GPR68,
BUD13, MIS18A, NXT1, MAP6, APOBEC4, LEPROTL1, ADPGK, CAMSAP1, FBXW2, CCDC121, GLS, ACTN3, BTG4, ADAM8, FOXA3, HTRA1, CLCN7, GPR12, MEAF6, IL7, BAALC, DPH3, FAM162B, GJD2, FERMT1,
H2BC17, GFOD1, HCG4, MIER1, NDNF, CDC20B, CASP3, CNTNAP5, COCH, CHST4, CACNB4, CDO1, LY75, MIA-RAB4B, IL11, MAP1LC3B, HHATL, GCLC, ENTPD3, COL5A3, ALPG, CCDC180, AK4, ISY1, ARL3,
GTF3C2, GRK7, HAS1, CMTM8, LOC100506384, CFAP161, ATN1, GSG1L, CIAPIN1, LIMK2, P2RX4, GUCY1B1, CDCP1, LOC100272217, NID2, LMO3, MED8, BMP7, ARMC6, PALM2AKAP2, DUSP22, CNTN5, FLT3, GLIS3, HMBS,
ICAM1, MBLAC1, DCAF10, GALNT3, GUSB, COL14A1, CHD8, HS3ST3A1, MIR199A2, GJB4, FOXI3, IDH2, MIR148A, SHISAL2B, DEUP1, FAR1, ARNT2

Gene list: H3K4me1_H1 BMP4 Derived Trophoblast Cultured Cells
